# triflupromazine

Organism: Homo sapiens
Source: DSigDB
Evidence: PubChem bioassay activity

Targets (4):
- CYP1A2 (cytochrome P450 family 1 subfamily A member 2)
- DRD1 (dopamine receptor D1): Potency 1.2589 uM
- CYP2D6 (cytochrome P450 family 2 subfamily D member 6 (gene/pseudogene)): Potency 0.3981 uM; Potency 0.7943 uM
- TP53 (tumor protein p53): Potency 12.5893 uM
